Organism: Mus musculus
Source: miEAA, GO Annotations indirect mature

microRNAs (3):
- mmu-miR-21a-3p
- mmu-miR-7a-1-3p
- mmu-miR-7a-2-3p

microRNA set: regulation of acyl-CoA biosynthetic process (GO:0050812)
